Organism: Mus musculus
Source: Alliance of Genome Resources disease annotations
Evidence codes: IEA electronic annotation

Associated genes (1):
- Lrrk1 (leucine-rich repeat kinase 1): implicated via orthology, IEA based on LRRK1 (Hsa)

Disease: osteosclerotic metaphyseal dysplasia
A metaphyseal dysplasia that is characterized by distinctive radiographic changes, including osteosclerosis localized predominantly to the metaphyses of the long bones and that has material basis in homozygous mutation in the LRRK1 gene on chromosome 15q26.
Identifier: DOID:0081111
Synonyms: LRRK1-RELATED CONDITION; OSMD
Parent terms: is a autosomal recessive disease; is a metaphyseal dysplasia; is a osteosclerosis; is a Muscle Hypotonia; is a Developmental Disabilities
